# PC(16:1(9Z)/20:4(5Z,8Z,11Z,14Z))

Organism: Homo sapiens
Source: Harmonizome dataset HMDB Metabolites of Enzymes
Set type: metabolite
Association: protein-metabolite associations by manual literature curation
Measurement: association by literature curation

Genes (77):
- ABCB4 (ATP binding cassette subfamily B member 4)
- APOA5 (apolipoprotein A5)
- ARFGAP1 (ARF GTPase activating protein 1)
- ATP10A (ATPase phospholipid transporting 10A (putative))
- ATP10B (ATPase phospholipid transporting 10B (putative))
- ATP10D (ATPase phospholipid transporting 10D (putative))
- ATP11A (ATPase phospholipid transporting 11A)
- ATP11B (ATPase phospholipid transporting 11B (putative))
- ATP11C (ATPase phospholipid transporting 11C (ATP11C blood group))
- ATP8A1 (ATPase phospholipid transporting 8A1)
- ATP8A2 (ATPase phospholipid transporting 8A2)
- ATP8B1 (ATPase phospholipid transporting 8B1)
- ATP8B2 (ATPase phospholipid transporting 8B2)
- ATP8B3 (ATPase phospholipid transporting 8B3)
- ATP8B4 (ATPase phospholipid transporting 8B4 (putative))
- ATP9A (ATPase phospholipid transporting 9A)
- BDH1 (3-hydroxybutyrate dehydrogenase 1)
- CEPT1 (choline/ethanolamine phosphotransferase 1)
- CHKA (choline kinase alpha)
- CHPT1 (choline phosphotransferase 1)
- CLC (Charcot-Leyden crystal galectin)
- LCAT (lecithin-cholesterol acyltransferase)
- LPCAT1 (lysophosphatidylcholine acyltransferase 1)
- LPCAT2 (lysophosphatidylcholine acyltransferase 2)
- LPCAT3 (lysophosphatidylcholine acyltransferase 3)
- LRAT (lecithin retinol acyltransferase)
- LYPLA1 (lysophospholipase 1)
- LYPLA2 (lysophospholipase 2)
- MOGAT2 (monoacylglycerol O-acyltransferase 2)
- PCTP (phosphatidylcholine transfer protein)
- PCYT1A (phosphate cytidylyltransferase 1A, choline)
- PCYT1B (phosphate cytidylyltransferase 1B, choline)
- PEBP1 (phosphatidylethanolamine binding protein 1)
- PEBP4 (phosphatidylethanolamine binding protein 4)
- PEMT (phosphatidylethanolamine N-methyltransferase)
- PITPNA (phosphatidylinositol transfer protein alpha)
- PITPNB (phosphatidylinositol transfer protein beta)
- PITPNM1 (phosphatidylinositol transfer protein membrane associated 1)
- PITPNM2 (phosphatidylinositol transfer protein membrane associated 2)
- PITPNM3 (PITPNM family member 3)
- PLA2G10 (phospholipase A2 group X)
- PLA2G12A (phospholipase A2 group XIIA)
- PLA2G12B (phospholipase A2 group XIIB)
- PLA2G15 (phospholipase A2 group XV)
- PLA2G1B (phospholipase A2 group IB)
- PLA2G2A (phospholipase A2 group IIA)
- PLA2G2C (phospholipase A2 group IIC)
- PLA2G2D (phospholipase A2 group IID)
- PLA2G2E (phospholipase A2 group IIE)
- PLA2G2F (phospholipase A2 group IIF)
- PLA2G3 (phospholipase A2 group III)
- PLA2G4A (phospholipase A2 group IVA)
- PLA2G4B (phospholipase A2 group IVB)
- PLA2G4C (phospholipase A2 group IVC)
- PLA2G4D (phospholipase A2 group IVD)
- PLA2G4E (phospholipase A2 group IVE)
- PLA2G4F (phospholipase A2 group IVF)
- PLA2G5 (phospholipase A2 group V)
- PLA2G6 (phospholipase A2 group VI)
- PLB1 (phospholipase B1)
- PLCD3 (phospholipase C delta 3)
- PLD1 (phospholipase D1)
- PLD2 (phospholipase D2)
- PLD3 (phospholipase D family member 3)
- PLD4 (phospholipase D family member 4)
- PLD6 (phospholipase D family member 6)
- PLSCR1 (phospholipid scramblase 1)
- PLSCR2 (phospholipid scramblase 2)
- PLSCR3 (phospholipid scramblase 3)
- PLSCR4 (phospholipid scramblase 4)
- PLSCR5 (phospholipid scramblase family member 5)
- PLTP (phospholipid transfer protein)
- PNPLA6 (patatin like domain 6, lysophospholipase)
- PTDSS1 (phosphatidylserine synthase 1)
- SCGB1A1 (secretoglobin family 1A member 1)
- SGMS1 (sphingomyelin synthase 1)
- SGMS2 (sphingomyelin synthase 2)

Link: http://www.hmdb.ca/metabolites/HMDB08015
